# [acyl-carrier-protein] S-acetyltransferase activity

Organism: Candida albicans SC5314
Source: Gene Ontology annotations
Aspect: molecular function
Evidence codes: ISS sequence or structural similarity

Catalysis of the reaction: acetyl-CoA + [acyl-carrier protein] = CoA + acetyl-[acyl-carrier protein].

Genes annotated directly (1):
- FAS1 (tetrafunctional fatty acid synthase subunit): enables, ISS PMID:8088535

Identifier: GO:0004313
Synonyms: [acyl-carrier protein] S-acetyltransferase activity; ACP S-acetyltransferase activity
Parent terms: is a S-acetyltransferase activity
